Disease: Constitutional mismatch repair deficiency syndrome
Species: Homo sapiens
Database: Orphanet rare diseases and associated genes
Description: Constitutional mismatch repair deficiency syndrome is a rare, inherited cancer-predisposing syndrome characterized by the development of a broad spectrum of malignancies during childhood, including mainly brain, hematological and gastrointestinal cancers, although embryonic and other tumors have also been occasionally reported. Non-neoplastic features, in particular manifestations reminiscent of neurofibromatosis type 1 (e.g., café-au-lait spots, freckling, neurofibromas), as well as premalignant and non-malignant lesions (such as adenomas/polpyps) are frequently present before malignancy development.
Identifier: ORPHA:252202
Parent terms: is a Inherited cancer-predisposing syndrome; is a Immunodeficiency with severe reduction in serum IgG and IgA with normal/elevated IgM and normal number of B-cells; is a Inherited nervous system cancer-predisposing syndrome

Associated genes (4):
- MLH1 (mutL homolog 1): disease-causing germline mutation(s), PMID:20442441
- MSH2 (mutS homolog 2): disease-causing germline mutation(s), PMID:20442441 PMID:23483711
- MSH6 (mutS homolog 6): disease-causing germline mutation(s), PMID:20442441 PMID:23483711
- PMS2 (PMS1 homolog 2, mismatch repair system component): disease-causing germline mutation(s), PMID:20442441 PMID:23483711
